Organism: Homo sapiens
Source: miEAA, NPInter mature

microRNAs (8):
hsa-miR-186-3p, hsa-miR-3065-3p, hsa-miR-3163, hsa-miR-340-3p, hsa-miR-495-3p, hsa-miR-548c-3p, hsa-miR-7-1-3p, hsa-miR-7-2-3p

microRNA set: CRNKL1
